Gene list: LINC02672
Species: Homo sapiens
Database: Enrichr library lncHUB lncRNA Co-Expression
Set type: genes whose expression correlates most with the named gene across public RNA-seq samples
Resource: https://amp.pharm.mssm.edu/lnchub/

Genes (100):
AGBL5, ARHGAP39, BANF1, BCAM, BLACAT1, C1orf159, C20orf204, C20orf96, C2orf15, CAMKMT, CCDC6, CDR2L, CHRAC1, CLDN3, CLDN6, CMTM6, CMTM7, CTXN1, DEFB126, DOK5, DOK7, DYRK1B, E2F5, EMX2, FAM171A2,
FBXO21, FGF18, GPR39, HOXD3, HOXD4, HPGD, HSF1, IER5L, IRF2BPL, KCNK15, KLHL14, KLK7, LEMD1, LIPT2, LRRTM1, LSM3, LYPD1, LYPD6B, MAF1, MDK, MECOM, MED25, MEIS1, MROH1, MRPL3,
MUC16, NBDY, NR2F6, NUAK2, NXNL2, OST4, OTUB1, PARS2, PATZ1, PAX8, PHACTR4, PNOC, PPP1R16A, PRKCI, PTGS1, RAI2, RALBP1, RBM38, RCN2, RNF5, RPP38, SAMD1, SAMD10, SLC39A4, SMAD6,
SOX12, SOX17, SPAG11B, SPON1, TATDN1, THAP10, TIMCC, TMEM179B, TNFAIP2, UCP2, UTS2, VDAC2, VPS37D, WNT7A, WT1, ZC3H3, ZNF250, ZNF467, ZNF503, ZNF579, ZNF580, ZNF709, ZNF737, ZNF738, ZNF93
